microRNA set: Ubxn4
Species: Mus musculus
Database: miEAA, miRTarBase mature

microRNAs (5):
mmu-let-7b-5p, mmu-miR-301b-3p, mmu-miR-3105-3p, mmu-miR-19b-3p, mmu-miR-302c-3p
